# PMC4595011-pgen.1005555.s003.xlsx-BPTF DOWN-regulated-Ensembl Gene Id

Organism: Homo sapiens
Source: Enrichr library Rummagene signatures
Set type: gene sets mined from supplementary tables of open-access papers
Resource: https://rummagene.com/

Labelled down (1137):
A4GALT, AADAT, AASS, ABCD1, ABCE1, ABI3, ABLIM1, ACE, ACLY, ACP3, ACSL5, ACTN2, ACVR1C, ADAM23, ADAMTS5, ADCY7, ADD2, ADD3, ADGRB2, ADHFE1, ADSS1, AFAP1L2, AGA, AIDA, AIM2,
AK7, AKAP12, AKAP5, AKAP6, ALDH1A1, ALS2CL, AMOTL1, AMPH, AMZ1, ANKHD1, ANKHD1-EIF4EBP3, ANKRD24, ANKRD33B, ANKUB1, ANLN, ANP32E, ANXA13, APOBEC2, APOBEC3B, APOBEC3D, APOBEC3F, APOBEC3G, APOBEC3H, APOL1, APOL2,
APOLD1, AQP3, ARHGAP11A, ARHGAP18, ARHGEF39, ARMH1, ARPP21, ARSJ, AS3MT, ASAH1, ASF1B, ASNSD1, ASPM, ATAD2, ATAD5, ATF6, ATG3, ATG4C, ATP11B, ATP12A, ATP23, ATP6V0A4, ATP6V0D2, ATP7A, ATP8B1,
ATRX, AURKA, AURKB, AVPI1, AZGP1, B4GALT6, BAALC, BANK1, BARD1, BAZ1A, BAZ1B, BBS5, BCAM, BCAS1, BCL2, BCL2A1, BDP1, BEST1, BHLHE40, BICC1, BIRC5, BIRC7, BLM, BMPR1A, BMS1,
BPTF, BRCA1, BRCA2, BRIP1, BTBD8, BUB1, BUB1B, BZW2, C1QL1, C1QTNF2, C1S, C2CD4C, C5, C8orf44-SGK3, C9, CA8, CALCR, CALHM5, CALM1, CAMK1, CAMKK1, CAPN11, CAPN3, CARD11, CASP1,
CASP7, CAST, CBS, CBX3, CCDC171, CCDC18, CCDC82, CCDC9B, CCNA2, CCNB1, CCNB2, CCND1, CCNE2, CD244, CD2AP, CD63, CD83, CD84, CDC20, CDC25A, CDC25C, CDC42BPB, CDC45, CDC6, CDCA2,
CDCA3, CDCA5, CDCA7, CDCA8, CDH23, CDK1, CDK4, CDK5RAP2, CDKN2C, CDKN3, CDT1, CEACAM1, CEACAM21, CEACAM5, CEACAM6, CEACAM7, CENPA, CENPE, CENPF, CENPH, CENPI, CENPK, CENPM, CENPQ, CENPU,
CEP290, CEP295, CEP350, CEP55, CEP63, CEP70, CEP97, CFAP300, CFAP36, CFAP61, CFD, CFH, CFL2, CGNL1, CHAF1A, CHAF1B, CHD1L, CHD4, CHEK1, CHL1, CHRNA1, CHRNA3, CHRNA6, CHST11, CHSY3,
CHUK, CIAO2A, CIP2A, CIT, CKAP2L, CKMT2, CLCN3, CLCNKA, CLCNKB, CLDN14, CLINT1, CLSPN, CLU, CMPK2, CMTM5, CNTNAP3, CNTNAP3B, CNTNAP3C, CNTRL, COCH, COL15A1, COL17A1, COL4A5, COL9A2, CORO2A,
COX17, COX7B, CPA2, CPAP, CPB2, CPED1, CPN1, CPQ, CPVL, CPXM1, CRABP1, CRELD1, CRNKL1, CROCC, CSGALNACT2, CSMD1, CSPG4, CTH, CTHRC1, CTLA4, CTNNBIP1, CTSE, CTSL, CTSS, CTSV,
CTSZ, CUBN, CXCL1, CXCL14, CXCL2, CXCL3, CYFIP2, CYGB, CYP2S1, CYSLTR2, DCPH1, DCT, DDHD1, DDIAS, DDIT4L, DDO, DDX11, DDX11L8, DDX12P, DDX3Y, DDX55, DEFB126, DEK, DENND1B, DENND2B,
DENND2D, DEPDC1, DEPDC1B, DERL3, DHX58, DIAPH2, DIAPH3, DISC1, DKK2, DKK3, DLC1, DLGAP5, DLK2, DMC1, DMXL2, DNAH10, DNAI3, DNAJC22, DNAJC3, DNAL1, DNASE2B, DNTTIP2, DOC2A, DSCC1, DTL,
DUSP6, DYNC1I1, DYNLT4, E2F1, E2F2, E2F8, ECT2, EEA1, EFCAB14, EFEMP2, EFNA2, EGR2, EGR3, EIF1AX, EIF1AY, EIF3A, EIF3J, EIF5B, ELL2, ELOA, EME1, EMID1, ENDOU, ENPP4, ENPP5,
ENTPD3, ENTPD8, EPB41L2, EPDR1, EPHA2, EPN2, EPSTI1, ERC2, ERCC6L, ERGIC2, ERI2, ERLEC1, ERP29, ESCO2, ESM1, ESPL1, ETNPPL, ETV5, EVI2A, EVI2B, EXO1, F2R, FAM111A, FAM13B, FAM151B,
FAM161A, FAM169A, FAM174A, FAM184A, FAM217A, FANCA, FANCB, FANCD2, FANCI, FARP2, FBXO33, FBXO5, FBXO9, FCGR2A, FCRLA, FEN1, FER, FES, FEZ2, FGF2, FGF5, FGL2, FILIP1, FKBP3, FKBP5,
FMN1, FMNL1, FNDC3A, FOXM1, FRA10AC1, FRS3, FRYL, FRZB, FSD1, FUT4, FYB1, GALC, GALNT12, GALNT14, GALNT3, GAS2L3, GAS7, GATM, GBA1, GBP1, GBP2, GBP3, GCC2, GDF15, GGT1,
GGT2P, GGT3P, GGTLC1, GGTLC2, GGTLC3, GHR, GIGYF2, GIMAP5, GINS2, GINS4, GK5, GLIPR2, GLMP, GLT6D1, GMPR, GNG10, GOLGA4, GOLGA7, GPC3, GPM6B, GPR161, GPR65, GRAMD1B, GRAMD1C, GRAMD2B,
GRAP, GRAP2, GRAPL, GRB14, GREM2, GRIN3B, GRK3, GRPR, GSTO1, GSTO2, GTF3C1, GTF3C6, GTPBP4, GTSE1, GUCY1A2, GXYLT1, GZMB, GZMH, HABP4, HAS2, HASPIN, HAUS8, HBB, HBD, HDHD2,
HEATR3, HECW2, HEG1, HELZ2, HES1, HEXB, HJURP, HKDC1, HLA-DMA, HLA-DMB, HLA-DOA, HMCN1, HMGB2, HMGN5, HMMR, HNMT, HOGA1, HOOK1, HOOK3, HOXD1, HPD, HPS5, HPSE, HROB, HSD17B6,
HSD17B8, HSP90B1, HSP90B2P, HSPA5, HTATSF1, HTR2B, HTR3B, HTRA3, HYOU1, IDO1, IER3, IFI35, IFI44, IFIT2, IFIT3, IFNAR1, IFT57, IFTAP, IGF2R, IGFBP2, IGLON5, IGSF10, IGSF8, IKBIP, IKZF4,
IL11RA, IL12A, IL1R1, IL33, IL6R, ILDR2, INCENP, IQGAP2, IQGAP3, IRF7, ISCA2, ISG15, ITGA2B, ITGA7, ITGB3, ITGB7, ITIH3, ITIH5, ITPRID2, IWS1, JAKMIP2, JCAD, KAT2B, KCNJ10, KCNN1,
KCNQ4, KDELR1, KDM5A, KIAA0232, KIAA0319, KIAA1210, KIAA1549, KIF11, KIF12, KIF14, KIF15, KIF18B, KIF20A, KIF20B, KIF21B, KIF22, KIF23, KIF26A, KIF4A, KIF4B, KIF5B, KIF6, KIFAP3, KIFC1, KIRREL2,
KLF15, KLHDC7A, KLHL2, KLHL41, KLRG2, KNL1, KNTC1, KRR1, KRT23, KRT79, L3MBTL4, LAMA1, LAMA5, LAMB3, LAMC1, LAMC3, LAYN, LCTL, LDB3, LEO1, LEPR, LGI3, LHFPL3, LHFPL6, LIF,
LIMA1, LIMS2, LIN52, LIPG, LMNB1, LMOD1, LONRF1, LRPAP1, LRRC20, LRRC39, LRRC4, LRRCC1, LRRFIP1, LRRFIP2, LRRIQ1, LRRIQ3, LSM1, LUC7L3, LY96, LYSMD2, MAD2L1, MAG, MAGT1, MAL, MAN1A1,
MANF, MAP1B, MAP4K4, MAP7D2, MARCHF3, MASTL, MAT1A, MBL2, MCAM, MCM10, MCM2, MCM4, MCM5, MCM6, MEI1, MEIOSIN, MELK, MERTK, MFSD2A, MGAM, MGLL, MICAL1, MICU3, MIXL1, MKI67,
MLANA, MLIP, MME, MMP11, MMP8, MND1, MNS1, MOSPD2, MPZL2, MRGPRF, MS4A7, MSL3, MTFR2, MTR, MTUS1, MUC5B, MX1, MX2, MXD3, MYADM, MYBL1, MYBL2, MYDGF, MYH10, MYH14,
MYLK2, MYO10, MYO1F, MYO3B, MYO5B, MYO7A, MYOZ2, N4BP2, NABP1, NACAD, NAP1L1, NAP1L3, NAP1L5, NAT8, NAT8B, NCAM1, NCAPD2, NCAPG, NCAPG2, NCAPH, NCK2, NCKAP1L, NDC80, NEDD4, NEIL3,
NEK1, NEK2, NEK7, NEMP1, NEMP2, NEURL1B, NIBAN1, NINJ2, NME1-NME2, NME2, NME2P1, NMU, NOP58, NOS1AP, NOS3, NOSTRIN, NOTCH3, NOTUM, NPM1, NPPC, NR4A3, NR5A2, NRAP, NRARP, NRBF2,
NRG3, NRGN, NRP2, NT5E, NUCB2, NUCKS1, NUCLEOLIN, NUDCD1, NUF2, NUP210, NUP62CL, NUSAP1, NYAP1, OAS2, OAS3, OBSCN, OIP5, OLFML2B, OLFML3, OPLAH, OPRD1, OR2AT4, ORC1, ORC6, OSBPL8,
OSTC, OTOGL, P2RX4, PAIP2, PALM2AKAP2, PALM3, PANX1, PARM1, PARP12, PARP9, PBK, PCLAF, PCM1, PCSK1N, PDE3B, PDE9A, PDIA6, PDZD4, PELP1, PENK, PER3, PFDN4, PFKFB4, PGGHG, PHF19,
PHLDA2, PHLDB1, PHYHIP, PIF1, PIGK, PIK3AP1, PIK3CA, PIMREG, PKD1L1, PKD1L2, PKMYT1, PLA1A, PLA2G12A, PLAC1, PLEK2, PLEKHA4, PLK1, PLK3, PLK4, PLN, PLOD2, PLTP, PLXNC1, PLXND1, PMP2,
PNMA2, POC1A, POLE, POLE2, POLQ, POLR3GL, PPEF1, PPFIA1, PPP1R14A, PPP1R14C, PPP1R3A, PPP1R3C, PRC1, PREX1, PRIM1, PRKCH, PRKN, PROM1, PROS1, PRR11, PRR29, PRRG1, PRRG4, PSG1, PSG3,
PSG4, PSG6, PSG7, PSG8, PSG9, PSIP1, PSMA7, PSMC3IP, PTCRA, PTPN7, PTPRE, PTPRF, PUM3, PURG, PYGL, PYROXD2, QPCT, RABL6, RAC2, RAD51, RAD51AP1, RAD54L, RALBP1, RANBP2, RAPGEF4,
RASGEF1A, RASGRF1, RASGRP3, RASSF2, RASSF3, RBBP5, RBBP8, RBM20, RBM47, RBPMS2, RCN1, RDH12, RECK, RECQL4, REEP1, RFC1, RFC3, RFK, RGCC, RGS10, RGS11, RGS16, RGS4, RHCG, RHPN2,
RHPN2P1, RIBC2, RIGI, RIMKLB, RMI2, RNASEL, RNF152, RNF19A, RNF213, RPH3AL, RPS6KA3, RRM2, RRM2B, RSAD2, RTCA, RTKN2, RTL5, RUMY1, RUMY2, RUMY3, RUMY4, RYR3, S100B, SACK1D, SAMD9L,
SAMHD1, SAPCD2, SCAPER, SCARA3, SCML2, SCUBE2, SDC3, SEL1L3, SELL, SELPLG, SEMA3A, SEMA3E, SEMA4A, SEMA7A, SEPTIN11, SEPTIN6, SERF1A, SERF1B, SERPINA1, SERPINA5, SERPINE2, SERPINE3, SERPINI1, SETD7, SFRP1,
SGCE, SGK3, SGMS2, SGO1, SGO2, SGTB, SH2B3, SH3BGR, SH3BP5, SH3TC1, SHC2, SHCBP1, SHLD2, SHROOM3, SHTN1, SKA1, SKA2, SKA3, SLAMF9, SLC12A7, SLC15A3, SLC19A2, SLC25A16, SLC25A30, SLC25A40,
SLC25A48, SLC28A3, SLC35F5, SLC40A1, SLC41A2, SLC46A2, SLC4A4, SLC5A4, SLC9A7, SLFN11, SLFN13, SLTM, SMARCA1, SMARCA4, SMC2, SMC4, SMOC1, SMPDL3B, SMS, SNAI1, SNCB, SNX22, SNX5, SNX9, SOX2,
SPAG1, SPAG4, SPAG5, SPAG8, SPC24, SPC25, SPP1, SPRY4, SPTA1, SPTBN5, SPTLC3, SPTY2D1, SPX, SRGN, SSUH2, SSX1, SSX2, SSX2B, SSX3, SSX4, SSX4B, SSX5, SSX6P, SSX7, SSX8P,
SSX9P, STARD3NL, STARD8, STAT1, STIL, STK10, STMN1, STOM, STT3B, STX17, SUCO, SUPT16H, SUSD1, SUZ12, SVIP, SWAP70, SYNJ2BP, SYTL4, TACC1, TACC3, TAF13, TAGAP, TAMALIN, TBC1D14, TCF19,
TDRD7, TEC, TEDC2, TENT5C, TERT, TEX15, TFPI2, TGFBRAP1, TGM2, TGOLN2, THSD4, THSD7A, THY1, TICRR, TIE1, TIMELESS, TIMP3, TIPE3, TK1, TKTL1, TLCD4, TLCD5, TM6SF2, TMC6, TMC8,
TMEM100, TMEM130, TMEM171, TMEM181, TMEM221, TMEM253, TMEM38B, TMEM59L, TMF1, TMSB15A, TNFAIP6, TNFRSF10A, TNFRSF10B, TNFRSF10C, TNFRSF10D, TNFRSF11A, TNFRSF13C, TNFRSF1B, TNFSF15, TNFSF4, TNS1, TOM1L1, TONSL, TOP2A, TOP2B,
TP53BP2, TPPP, TPX2, TRAIP, TRAK2, TRIM34, TRIM44, TRIP13, TRIQK, TROAP, TRPM1, TRPM6, TRPV2, TRUB1, TSBP1, TSPAN15, TSPO2, TTC39A, TTK, TTR, TUB, TUSC3, TYMS, TYR, TYRP1,
U2SURP, UACA, UBAP1L, UBE2C, UBE2T, UBE3A, UBN1, UCN2, UGT3A1, UGT3A2, UHMK1, UMAD1, UNC5B, UNC5CL, UQCRB, USH2A, USP1, USP12, USP18, USP32, USP41P, USP43, USP46, USP6, VAV3,
VEZT, VPS25, VPS33A, VWA1, VWF, WDHD1, WDR62, WDR76, WSB2, WWC2, XPA, XRCC2, ZBED6, ZC3H11A, ZC3H11B, ZC3H12C, ZC3H13, ZCCHC9, ZCRB1, ZDHHC11, ZDHHC11B, ZDHHC20, ZFC3H1, ZFYVE9, ZGRF1,
ZMAT1, ZMYND8, ZNF107, ZNF208, ZNF366, ZNF367, ZNF703, ZNF729, ZNF880, ZNF91, ZNF99, ZWINT

Study: PMC4595011
